Organism: Homo sapiens
Source: Enrichr library Rummagene transcription factors
Set type: gene sets mined from supplementary tables of open-access papers
Resource: https://rummagene.com/

Genes (235):
ABCA1, ABCC8, ABCG1, ADCY10, ADCYAP1, ADM, AKT1, ARNT, ATF2, B3GAT1, BIRC8, BRCA1, BTC, CACNA1B, CACNA1D, CACNA1E, CALCA, CAMK2D, CASP1, CASR, CAT, CDC73, CDK4, CDKAL1, CDKN1A,
CDKN1B, CDKN2A, CDKN2B, CDKN2C, CDKN3, CEL, CFB, CGB1, CGB2, CGB3, CGB5, CGB7, CGB8, CHGA, CHKB, CPE, CR2, CRAT, CRTC2, CSH1, CSH2, CSHL1, CST3, CTSB, CXADR,
CXCL12, CYCS, DDC, DDIT3, DNASE1, EGF, EGFR, EGR1, ELK1, EMC10, EPCAM, ERBB4, ESR2, FFAR1, FOS, FOXM1, FURIN, G6PC1, GAD1, GAD2, GAL, GAST, GCG, GCK, GH1,
GH2, GHR, GHRH, GHRL, GHSR, GIP, GIPR, GLP1R, GLUD1, GLUD2, GNAL, GNAS, GOPC, GPD2, GPX1, GRP, GSK3B, GSR, HNF1A, HNF4A, HSPA5, IAPP, ICA1, IDE, IGF1,
IGF2, IL11, IL15, IL1A, IL1B, IL1R1, IL1RAPL2, IL9, INS, INSM2, INSR, JUND, KCNA3, KCNA4, KCNA5, KCNH2, KCNJ11, KCNJ3, KCNJ5, KCNJ6, KCNMA1, KCNMB2, KRT19, LANCL2, LCN2,
LEPR, LHB, MADD, MAFA, MAPK1, MDK, ME2, MEN1, MLH1, MNX1, NEUROD1, NEUROG3, NF1, NIT1, NME1, NNMT, NPY, NTS, OGT, P2RY4, P2RY6, PAX4, PBX1, PC, PCSK1,
PCSK2, PDHX, PDIA3, PDX1, PIK3CG, PKLR, PLA2G6, PLCB1, PLCB3, PLCD1, PPA1, PRKAA1, PRKAR1A, PRKCA, PRKCB, PRL, PRLR, PRSS1, PRSS2, PRSS3, PRSS3P2, PTH, PTPRN, PTPRN2, PTPRT,
PTPRU, PYGM, RAB2A, RAB3A, RB1, REG3A, REG3G, RET, RPN2, RPS15, SCG2, SCG5, SCGN, SCT, SDHB, SDHD, SERPINA1, SF1, SLC16A1, SLC18A2, SLC2A1, SLC2A2, SLC30A10, SLC30A8, SMAD3,
SMAD4, SMPD2, SNAP25, SNTB2, SOD2, SPHK1, SST, SSTR1, SSTR2, SSTR3, SSTR4, SSTR5, ST3GAL4, STAT5A, STX1A, STYX, SYT1, TAT, TDRP, TGFA, TGFB1, THRB, TMEM147, TNF, TNKS,
TPD52, TSPO, UCP1, UCP2, UCP3, VAMP2, VIP, WFS1, XIAP, YY1

Gene set: PMC7005888-41598 2020 58845 MOESM2 ESM.xlsx-Insulinoma-INSM1 INSM1
Study: PMC7005888
